# positive regulation of cell projection organization

Organism: Mus musculus
Source: miEAA, miRPathDB GO Biological process mature

microRNAs (3):
mmu-miR-142a-5p mmu-miR-27a-5p mmu-miR-2861
